Organism: Homo sapiens
Source: Gene Ontology annotations
Aspect: biological process
Evidence codes: IEP expression pattern

Genes annotated directly (1):
- PKD2 (polycystin 2, transient receptor potential cation channel): involved in, IEP PMID:11891195

GO term: metanephric cortex development
The process whose specific outcome is the progression of the metanephric cortex over time, from its formation to the mature structure. The metanephric cortex is the outer region of the metanephros.
Identifier: GO:0072214
Parent terms: is a mesenchyme development; is a renal cortex development; part of metanephros development
